Organism: Homo sapiens
Source: TFLink, small- and large-scale evidence (part 2 of 2)

Targets, continued:
NRP1, NEK9, TXNL4A, ZFAND6, TRMT11, SMARCAD1, ETS2, PFDN5, IFT25, RPL35A, LIPT1, SLC22A5, DYRK3, FTO, BAHCC1, CDK11A, DNAJB9, PDLIM7, TACO1, INO80E, HSPBP1, PRR13, TMA7, WBP2, UBE2M,
NOTCH4, TRIM26, INO80, TMEM219, ZNF747, ATAT1, ULBP2, GPX1, ANKS6, NUP54, DUSP6, GPR137C, PRMT9, ADAP2, TRAF6, FAAP24, BET1L, TFR2, SELENOK, TRUB1, MTG1, TIMM44, TBX2, C1orf21, TRIB3,
HNRNPH3, PIGBOS1, FYTTD1, MRPS28, MLKL, SYT12, CTH, GMEB2, PIK3R2, OSGIN2, CDK5RAP3, ZCCHC7, SRRM5, MRPS9, SDF2, CCNG2, ZKSCAN3, PIEZO1, SMIM12, HDAC6, TMEM126A, SEPTIN8, HIGD2A, INTS4, SLC33A1,
ZNF273, UNC45A, MARS1, PCBP1, AFMID, GLUL, SHARPIN, ST6GAL1, RBM15, THAP12, POLR2A, WRAP53, PSMB4, UBN2, ZNF426, BNIP2, HP1BP3, SYMPK, PHLDB1, KIFC1, TRIM27, MLX, NPDC1, HYKK, OFD1,
HAUS5, EEF1E1, ARL2, COQ7, EMC3, BLOC1S4, RABGEF1, BBOF1, NDUFAF4, SRPRA, C4orf33, SORD, CNOT7, SCAMP5, CNKSR1, PPP1R12A, WDFY3, CDC42EP4, DLD, SSBP1, TRIM4, TM2D1, PSMB8, PLA2G6, AVPI1,
SEMA3C, LSM14A, GDF5, H2AC25, HDDC3, LIN54, NUP62, DCAF6, H2BC12, PLA2G15, FANCG, ZNF292, RAB17, SNRPF, ATOX1, WDR18, TMEM222, ENPP3, CLN3, ESCO1, GMDS, TTC3, ALDH7A1, NOP16, GNPAT,
IGF2BP3, PTGES3, DUS2, SELENOI, EARS2, CASC3, XPNPEP1, SCAMP1, MARK2, ADIPOR2, P2RY2, DAP3, SYT17, CFAP298-TCP10L, UGT1A6, YIPF2, OSGEPL1, MESD, DNMBP, SRSF3, GUF1, ALG14, STPG4, RBM22, RBX1,
SETD9, SFN, KIF1C, ATP5PD, PARL, MRPS35, ADAMTS7, MTX1, FBXO33, ZCCHC8, PHC2, INVS, ESYT2, EDEM3, ZNF791, HMGCR, LTO1, NUP153, LCMT1, TSNAXIP1, CENPP, LSG1, KRT18, DUSP4, IL7,
DTL, SNRPB, PPP1R7, SLC9A1, SPG7, GOLPH3, ASB3, SEL1L, ATP5MG, SLC25A48, RBMXL1, MROH1, SLC25A25, GULP1, RASSF7, FKBP14, GALK2, NECAP1, L2HGDH, GPATCH8, ARAF, SLC33A2, TPCN1, CLCN5, SLC39A1,
PPM1H, MRPS27, NELFE, SGF29, RPF1, DKK1, KIAA0753, INTS9, LRRC31, UBE2T, PBX1, PBK, PSMC3IP, MRPL54, AVL9, PRRT1, AGPS, TTC22, UBE2H, PDCD6IP, HSPA4L, EIF4G2, ETV4, RALGDS, KPNA1,
FSAF1, PISD, DUT, KBTBD8, C5orf15, LTA4H, BLZF1, PITX2, AGR2, INTS2, ZNF490, SMYD5, LCMT2, KNL1, ZNF143, KCNK6, DDA1, ZNF688, CHKB, ATP6V0D1, TRIP4, ABHD2, HELQ, ALKBH3, TACC1,
MED25, CCNO, BRSK2, PSAT1, GSTA4, GCNT3, TICAM1, ABL1, DOC2A, POLR3E, ZNF587B, SNX7, GNB2, ULK1, HS3ST3B1, KIAA0825, MDH1, YIPF4, NDUFAF2, HERC1, PHB2, LRIG3, TAGLN2, MALSU1, CIP2A,
PPARD, TRIM35, PIH1D2, GNL1, MAPK1, TOM1L2, NFYA, UQCRC2, LNPEP, MRGBP, PMAIP1, TRMT5, THNSL1, PADI4, ZNF789, BRAT1, ANKRD13C-DT, HIF1AN, SH3BP5L, MAP2K5, RXFP4, TCTN1, PRIM1, PRKAB1, YWHAG,
TFB2M, ACTR6, JMY, NEK11, GLT8D2, UBE2QL1, COQ4, SPRED2, TNPO3, KBTBD3, NXPE2, KLHL22, ZBTB17, FERMT1, SUCO, PPIL3, CAMK2N1, PDIK1L, CHCHD1, TBL3, STIM2, HBP1, AIRIM, ARL15, SC5D,
NOAZFP, ERI1, NBPF1, UTP25, MRPL24, SGSM3, FAM184A, POLL, CLPB, NUP88, SF3B6, FOXQ1, KCTD14, SYF2, PACSIN3, AKAP10, PDE11A, SULT2B1, ANP32E, ZNRF2, C3orf52, HDAC7, FBXW2, TSTD2, NDUFAB1,
PDE5A, HYCC1, BCAS2, JAK2, ANP32A, FOXM1, UBE2Z, CNIH3, RNH1, PMF1, AMBRA1, PPP1R3D, KRT15, KRI1, UCHL5, ZSCAN5A, C5orf24, RLF, DYNLT1, DENND2D, RECQL, EFCAB14, ITGB5, CCDC186, APAF1,
TMEM150A, DTX4, RNF181, NAP1L4, ADK, ODF2L, ABHD13, NUP133, LRRC27, GLMP, MDM2, OCC1, SHLD3, TOE1, CDPF1, DKC1, BCL2L1, EME2, ERP44, MAPKAPK3, KIF26A, ZNF740, GCDH, GPANK1, RBM12B,
UBAP2, GPN3, CEP104, FAAP20, ATG16L2, APTX, PPWD1, DECR2, ECHDC1, CAAP1, TFCP2, PPT1, EOLA2, MAZ, ACTR3, RGL2, CAST, CLUH, C18orf54, MLXIPL, MTAP, DNAJC27, CBX5, SP110, CHKB-CPT1B,
TMPO, PCNX3, AMOTL2, DMAC2L, LGR6, GDAP2, ADGRL1, CHMP4A, JTB, ANKFY1, ZNF281, MBD6, PRKAG1, LACTB2, CEP152, CFAP184, CNOT10, ZNF555, NDC80, GSTCD, RHBDF1, AP3M1, CEP76, KDM3A, CDIN1,
PEF1, MED19, ANGEL2, ABHD14A, IPO8, PKP4, ACER2, TOR1A, SLC39A13, ARIH1, PAPSS1, GOLT1B, MAML3, SPAST, CPLANE2, H4C1, WDR7, ATPAF2, APBB3, DIAPH3, DNAH2, OAS3, CDC20, PTPN21, SPRY1,
PMP22, MED20, ZNF706, CDC50A, RPL36, GPR35, SEC11A, RSF1, TFPT, CENPH, ST3GAL3, BIRC3, FAM162A, EPB41L5, CEP95, HR, ABCF2, ISL1, CFAP43, PPOX, ATP6V1G2-DDX39B, AKAP3, GALNT7, EFHB, ACOT8,
EIF3D, LRIF1, WWTR1, UFC1, GRK6, ATP5MC1, NUDT4, POC1B-GALNT4, XPA, DDX21, LEF1, ACP1, KLHDC8B, CMBL, SIGMAR1, TRIM32, LLGL2, PIH1D1, LRP3, ADGRV1, DDX60L, NDUFA5, NEDD4, HAUS2, NDUFA9,
NUDCD3, RNF145, CCDC24, GIT2, USP48, HDLBP, HIPK1, RAP1GDS1, DNMT1, CYP20A1, GOPC, ZNF395, PRKRIP1, WDR33, ZFYVE16, KNOP1, VIPAS39, SENP1, TAF12, SEC23B, GRPEL1, HSPBAP1, CXXC1, POLD3, TCERG1,
LARP7, STK17B, SYNCRIP, MNS1, IL6ST, ID2, CDNF, CD82, MED26, USP35, RAD1, SKIC2, HINFP, AGTRAP, URGCP, MTG2, DNAAF4, METTL4, WDR26, FLOT1, MTHFD1, MRPS18C, HPS6, SERTAD2, NUP37,
NME7, CGGBP1, CENPQ, DUSP7, ELF3, ACADVL, PSMD5, TBCC, AP5M1, SPATA2, CRCP, PNRC2, PLPP6, PDF, SEC24A, MALT1, CDR2, RSRC2, SCLY, PURG, GAA, ZNF324, TRIM39, USP24, SEC16B,
YIF1A, ARMH4, HNRNPL, ZP3, HROB, IMPACT, NIPSNAP2, LDAH, ALDH3B1, CYB5D1, GABARAP, KIAA1328, DGAT1, EIF2B5, NAPA, ZNF700, SOX9, NIPAL1, TMEM87B, ESYT1, ABTB3, CFAP20, SAR1A, TMEM143, MYD88,
ABHD11, RRM2B, LRRC56, MCM9, RING1, SLC2A4, EFCAB6, ARHGEF1, ACAD9, DRAM1, SUPT4H1, RPUSD4, RBPJ, YAF2, PPID, WDR75, PTDSS2, CCSER1, TPGS1, INO80B-WBP1, TRIM24, GEMIN5, IGFL2, NSRP1, RNASEH1,
RNF121, NT5C3B, PLPPR2, PGR, ARRB1, CCNI, PLEKHH1, LNX2, AMPD3, ZNF627, ZNF839, RPL21, PIGO, MRPS33, FBXO21, HCFC1R1, RNMT, BORCS5, C2orf68, DUS3L, SPDL1, TRIM62, SINHCAF, ZNF852, MIF,
SLC25A44, MRPS23, PARD6A, PTPRK, ILF2, CASP6, TGIF1, MAP3K5, VTI1A, POU2F1, POC1B, TXN2, RPL10A, SMAGP, PAFAH2, AQR, PON2, RAP2A, RO60, SRP19, STOML2, DHX37, PITPNM1, PIK3AP1, DBF4,
KCTD11, FIBP, DNAJC7, MRPS25, UTP18, VRTN, TMCC3, NAA40, TAS2R14, FAN1, ZNF224, HINT1, BSCL2, KAT5, EOGT, ANAPC15, LPCAT4, SLC38A10, P2RY1, CHD8, FOXRED1, TMEM105, CENATAC, APH1A, KCNC3,
DNASE2, TRAPPC9, ZC3H10, RPAP3, TIGD1, SLC25A53, TCP11L2, LIN9, ZNF324B, TRAFD1, CYCS, PTPA, MIB2, ITGB3BP, WDR3, NFKB2, TAF2, IDS, GCN1, RAPGEF6, HID1, SWSAP1, ARPP19, EXOC2, MRPL33,
NAA30, SPICE1, GOSR2, XPC, INPP4A, NFYC, KLF6, EBNA1BP2, REEP5, PEAK1, PCBP2, BRCA1, FADS1, MFSD11, BBX, SERPINI1, NPM1, NAA15, HACD2, NUP155, DYNC2I2, FAR2, NSUN3, CEP57, NDUFS7,
CNST, PLEKHA8, PIAS3, BMS1, ELF1, DNAJB14, CLCN3, GFI1B, PRRC1, IRF3, EIF1AD, SMIM7, PSMC2, CIRBP, LMNA, MRPS15, LMO7, NPHS1, PDCD11, NUDT16, ASPHD1, BLOC1S3, FANCI, CSNK1G1, GALNT8,
ADAR, SOBP, KCNA6, IFT22, DSE, MPV17, SLC17A5, BNIP3L, FBXW7, MBOAT7, TMEM41B, CYC1, THAP7, GAPVD1, CLASP1, UBA52, PNPLA8, RPL18A, ELP5, CCDC28A-AS1, EFHC1, THADA, ARF6, MATCAP2, SOX7,
CSTF1, WAC, FARSA, DDX41, BTNL8, BLTP3B, ATP9B, MAP2K1, ATP5F1D, FIS1, MTPN, CTPS1, CNOT6L, MZF1, PYROXD2, ZNF219, GMCL1, ARFGEF2, RCC1L, EAF2, OTUB1, CEP44, RARA, LOC730098, ZNF593,
TBC1D19, CALCOCO2, ARF3, SLC35F2, ABHD1, QRICH1, RAB21, NUDT5, SLC71A1, VPS33B, KCNQ4, NUP98, PEX12, DEDD, DGKH, ATOSB, RIBC1, TINAGL1, DCDC2, TRMT2A, DAPK3, PTMA, MEAK7, PTCH1, TUBGCP3,
SLBP, PGAP4, PARP3, MRPL2, PFKM, SNRPA1, ZNF846, SEMA3F, BCKDHB, CCN1, NFKBID, DEPDC7, GPN1, BHLHE41, SATB2, MOGS, VPS37A, SLC15A4, PEX13, HNRNPK, C11orf68, SFSWAP, MRPL21, GCAT, RALA,
INO80B, TJP2, RPL34, C6orf132, SNRNP200, IL32, RAB3D, JAK3, TBL1XR1, BCL2, SEPTIN2, PPT2, BIN1, TIMM23, PPIG, CHTOP, LAMTOR4, LMO4, LIMA1, DPCD, RNF44, ERCC3, RNFT1, CSNK1G2, NABP2,
COQ8B, ASF1A, RNF207, TXNDC17, PGLS, RPS14, HNRNPA2B1, NR2F6, ZSCAN22, WDR53, PCSK9, RPUSD2, KIF9, FAM216A, ZNF462, NDUFAF1, ASB8, CCP110, NANS, SLC16A5, CDKN1B, CACNB3, PTPRO, ZNF609, PIF1,
TGFBR2, INAFM1, GPX4, RFK, MTREX, UBE2B, WTAP, WBP4, ADNP, SESN1, LRRC59, LSR, ITPKA, EXOC6B, RBFOX2, SLC35B3, TGDS, PIK3C2B, OSBPL1A, NUDT22, GALNS, SPINK4, ZFAND3, PBRM1, SOCS4,
COX6A1, ARPC4, CXCL3, PIGP, TOMM20, MSL2, C1orf53, KLHDC10, LIG4, CCDC71, APC, ZNF622, ATP6V1D, METTL25, DPH1, CEP192, PUM2, THEM4, ATP8A1, NME1, TRUB2, RALBP1, PDE9A, INCA1, SERPINB5,
CCT2, TMCC1, PEX1, UTP4, NELFB, TOMM6, SCP2, SEC23IP, TMEM82, FBXO41, CLTC, TLE3, PTGES3L, DCAF17, BANP, SLC25A39, RIC8B, ABI1, RANBP3, ULK4, MUC13, SPINK5, TNNC2, MEA1, HSPE1-MOB4,
RFC1, PRELID1, GPAT3, SRGAP1, ALDH4A1, PIP4K2B, CNOT2, GADD45B, TPP2, UGGT1, NOP14, NDUFC1, PPP1R11, SLC16A13, NOP56, PPAN, RPL29, SQSTM1, TSPAN5, CNGA1, CAMSAP1, SLC44A1, ABCD4, IARS1, CFAP68,
NDUFS3, FBXL16, SREBF2, TM2D3, APOL2, NEK2, RAB33B, ZNF805, PRR5L, ATP5MF-PTCD1, PDZD8, ZMYM1, ATP1B1, SLIRP-OT1, RMDN3, CDC123, DGKZ, COA1, RBM39, OCEL1, PTPN4, FBXO9, DHPS, ADSL, DCPH1,
CSTB, FBXO36, NAIF1, CD55, NUSAP1, TYMP, TBK1, CPSF7, CHGB, OGA, RSBN1L, KLHL7, CHEK1, NFE2L2, PSMG2, MCM2, EXD2, RCHY1, TOGARAM1, TXNIP, STK4, HOXA10, SSR4, BPHL, IFNGR1,
SETD7, ECH1, YIPF7, SETD1A, PITPNB, ERLIN1, SNUPN, RNF187, ZNF24, ARL14, RNF13, SH3YL1, SLC11A2, AIFM1, BTN2A2, GABPB1, SRSF8, PLA2G2A, RPL30, CENPX, SRRM2, DNAJC10, SURF2, LMNTD2, POLR2B,
CCDC137, SLC30A1, UBR5, AFF1, HMGN1, RFWD3, HSPA14, CEP250, PMPCB, CALR, DNPEP, USP39, CWC25, MYO10, SMAP2, PRKRA, ZNF830, TARBP2, TMEM38A, CSNK2B, UBE2Q1, EXOSC9, SERP1, IFT122, ATF7,
TRIB1, ADAM9, TMEM203, COQ10B, ITPA, MRTO4, C1orf226, SERPINB1, ST3GAL4, RAB1A, VHL, ANAPC4, SLC68A1, EMG1, FAM221A, MLEC, LRRC8B, ATP6V1E1, KDM7A, ZNF646, KIF22, DCLRE1C, TRIP12, SEPTIN7, SULT1C2,
RNF11, ZNF215, RBM8A, ASB7, GINM1, G3BP2, TMEM138, CARMIL1, POLR1E, MYO1A, RTKN2, LIN52, TAX1BP1, SLC9B2, RARS1, PTBP1, KSR2, IFI27L1, LONP1, HNRNPU, HOXB6, KBTBD6, FLYWCH1, NME3, CISH,
TBL2, CLCN6, TSEN15, PFN4, PARP2, BAIAP3, BUB1B, NR1H2, MYL12B, BBS12, SNAPC4, VCPIP1, SH3BGRL3, GATAD1, SLC38A9, UIMC1, SLC46A3, TMTC3, NCAPD2, DNAJC28, SLF2, COXFA4L3, THG1L, TBCE, MMUT,
PTS, STX12, GPR108, CRTC2, DLGAP5, MUTYH, DBF4B, FKBP5, CRADD, GORAB, DCUN1D5, BZW1, PCNT, ZNRF1, CHURC1, BRD7, GFER, GLTPD2, SMAD4, FNBP4, GSTZ1, FAM168A, CNNM2, PRCP, PTMS,
TSN, DNAJC13, EIF2A, KLC2, RUVBL2, EIF4A3, MFAP1, VRK3, NCDN, SCAND1, SRCIN1, SMARCA2, SIRAL1, COG2, IMPDH1, HSPE1, SDR16C5, NLRX1, C2CD4A, TINF2, LGMN, WDR62, STK35, LAD1, REEP6,
SLC37A1, SPATA33, VMP1, CALR3, MED18, ACBD6, PIGH, SHISA5, CCDC43, CTNNA1, PER1, PLK3, CCT6A, GAR1, ERCC8, ACAD8, CSPP1, RDH5, MPC1, TMEM232, RPL5, USP3, MTBP, SLC25A19, HEXIM1,
RPL22L1, URM1, RPF2, CBX1, TAF1A, AHSA2P, HEXIM2, MET, ANXA7, UBR1, LINGO1, ESCO2, C2orf81, TH, HNRNPUL1, DCLRE1B, TIMM17A, CBFB, NSMCE2, MGST2, ARHGAP11B, RPS26, DRC9, PPP1R13L, VEGFA,
DNAJB4, RBM6, EXOSC10, SLU7, CEP68, CRPPA, USE1, NSUN4, H3-3A, BCCIP, ASPH, NDUFA11, CHURC1-FNTB, TMSB4X, CBR1, CCL15-CCL14, TMT1B, MCM5, NKAPD1, SLC43A2, COQ5, HACL1, PARK7, WDR93, COX14,
DZIP3, ARPC5L, CCDC77, SIPA1L1, FKBP15, CELF1, UBQLN1, PPM1K, BUD31, SLC3A2, DIXDC1, SRF, IPO13, RNASEH2C, TEN1, FBXO8, KIF1B, SRP54, PLSCR4, PCOLCE, FLT3LG, PACSIN2, PPFIBP2, DDX5, INTS8,
ERAL1, IGFL4, ASB1, TP53BP2, KLHL20, IVD, SDR39U1, HADHB, RCL1, LARS1, LCK, HILPDA, KCTD2, DHRS4L2, MTNAP1, BRI3, METAP1, APOBEC1, MACF1, RRM2, KIFC3, THUMPD1, THSD4, SH3PXD2B, HNMT,
SCNN1A, UBE2D4, PMM2, SLC25A3, ICE1, JAGN1, RAB27A, SLC39A4, SNAPC3, MAPK6, KMT2D, ZNF641, TATDN3, TSGA10, USP30, YBX3, CCDC90B, CENPF, KIF20A, KCNAB2, SMC1A, STX6, AURKAIP1, B4GALT2, GFOD2,
MBNL1, ZFP62, FGD4, SLC41A2, NARF, ARL2-SNX15, ZNF250, KRCC1, KLHL35, COX18, GDPGP1, SSPN, IPO11, ANKRA2, ZNF410, GPR137, KYAT3, PLOD1, RAB5A, SERPINH1, SNTB2, C12orf76, RPL18, RTF2, CUX1,
RBBP4, LTV1, SPC25, EDEM2, ZBTB34, ZNF33A, RNF4, RPA2, POMT2, CALM1, R3HDM2, RTF1, CPEB3, EXOSC4, CFAP69, PGAM5, POLA2, METTL15, GALNT4, COIL, P3H3, ACADS, COMMD4, SMTN, DDB1,
STRAP, GORASP1, POLR2F, TLNRD1, F3, KIF3A, MAP7, ERCC6L2, ITGA3, SNAPC5, CCNG1, RBM4B, XYLT2, HK2, HARS2, MCCC2, BLTP1, FNTB, NUDCD2, RMI1, LAPTM4A, CYFIP1, SLC35D4, MAP3K9, BCL2L11,
TM2D2, ORC3, OPLAH, AKAP9, RPL6, ZSWIM3, SAMD12, XPO1, ATP8B3, PSME3IP1, PSCA, TSLIG1, PES1, RSRP1, AXDND1, ZNF589, CDA, TMEM67, ARHGAP31, CIB2, C11orf24, RABIF, TSPAN1, ZSCAN30, PRPSAP2,
CCNDBP1, ZNRD2, WASF2, MAP4K5, CCHCR1, JMJD6, COMMD6, PRKAA1, PPIP5K2, MKLN1, SDCBP, METTL1, C14orf93, FYN, COX10, SUMO1, ASL, DOLK, FOXP2, LRFN4, CREM, HNRNPH1, ATP6V1H, TCTA, TNFSF9,
SOCS2, VILL, GLYR1, EIF5, LRRC45, ARHGAP26, ABHD14B, MORF4L2, NFS1, GSPT1, THAP5, SCRN3, LRRC23, EPHB6, CENPU, ZNF501, ARHGEF17, RAB11A, HSD17B6, ANKRD13A, CAPRIN2, PRPSAP1, B4GALT3, DESI1, EXOC7,
GTF3C1, GGPS1, EZH2, SLMAP, POM121, YME1L1, IFT52, EPCAM, TRERF1, MARCHF5, SLC60A2, NARS1, ELP3, FAM76B, GPI, CC2D2B, TLCD1, C4orf36, LHX9, BST2, GOLGA5, CDC26, CLDN16, ILK, ZCCHC2,
ZNF367, PSMD3, ZDHHC16, LZTS3, TOMM40L, NOL12, PDXK, ARG2, GABARAPL1, PRPF6, UPF2, CEP112, DHX29, TRA2A, LMTK2, SPATA24, PKIB, BECN1, ACTR8, CCDC121, P3H1, CTNNBIP1, CLN6, FBRS, PLPP5,
ATP6V0E1, HSPA5, HDAC8, TRMT44, LUC7L2, FOSL1, UBE2N, S100A2, RTN4, ADGRF3, ANGPTL4, MRTFA, PDCD4, SETD3, MKKS, CPAP, CSAD, AGPAT3, STX7, C2CD2L, ADGRG6, DCAF11, GTF3C2, BTRC, CCT6B,
XRN2, MARCHF6, ACOT13, WDR6, ICA1, MOB4, DEDD2, TMEM68, MTF1, MRPL13, RAD9B, PSEN2, PAN2, CARD10, LRR1, PIM1, ABR, RABAC1, KLC4, OAT, MTCH2, JAG1, EPM2AIP1, ISG20, ANTKMT,
ADAM10, RRAGA, CAMTA2, PPP4R3A, TUBB2B, S100A14, IKBKB, MTHFR, POLRMT, EGR2, RACK1, PAQR4, FBXO48, ING4, FAM81A, PCCA, TBC1D1, NCAPG2, ZMYM5, REXO4, PASK, PHF19, OCIAD2, MACROD1, SRRM3,
SLC12A2, PIKFYVE, SMG5, PSME3, SUGT1, ARHGEF18, OGFOD2, RNF170, NAA20, GATA6, STX5, AFF4, LYRM1, PCIF1, VIRMA, CYP4F12, DGCR8, MMADHC, FBXO5, FAM117A, TMBIM1, ZNF44, DHX57, NFIA, GOLGA3,
NDUFC2, CTDSP2, AP1S1, ZSCAN2, TMEM168, TPR, DDR1, PKN2, EPOR, DNM2, TPST1, ATP13A1, C12orf57, NDUFA3, DNAJC16, NUCB1, NOL8, MTIF3, HDGFL2, HSCB, ZSCAN25, NEIL2, ODR4, SARS2, EIF4B,
DHCR24, LRRC42, LINS1, HEMK1, PEX39, DST, SKP1, TAF13, LTBR, POLK, PDE4D, LAMTOR5, RNF220, YJU2B, MYO15B, PALLD, TPGS2, ARMC2, DUS4L, FKBP2, TFAP2A, TELO2, TRIM11, TSC22D2, NPAT,
SMARCAL1, FAM187A, DDIAS, NUFIP2, TMEM39A, JUP, ORMDL2, TNKS, KIAA0319L, POLD2, MTMR11, BCL7B, SET, COPG1, DNAJC25, MYL6B, TUT4, HPS3, CBX3, CHLSN, UQCC4, GALNT12, CALB2, RAB26, ORC2,
LYSMD4, IRAK4, NCAM1, CARNMT1, CNOT3, IL18R1, KDSR, OASL, RBM7, NADK, TYW1, AKT1S1, ULK3, INPP5B, PRELID2, BBS7, TMEM79, PARPBP, ARID3B, TBC1D10B, SLC12A9, INTS12, TRAPPC13, TCF7L2, FYRD1,
WBP1L, BICD1, ENC1, ATL2, COA7, USF3, CPEB2, SEC61A1, POLG, VDR, SDCBP2, AKIRIN2, RPLP0, ARHGAP1, BCL2L13, TEX2, TIMM13, RPS13, GNG5, JPT1, KCTD9, REX1BD, RHOA, TM9SF2, MED31,
CNP, TRIM8, SMAD1, SYN2, CWC22, ANAPC13, DZANK1, USP45, ME3, VDAC1, MYBPC1, NUP188, STXBP1, COPS8, METTL2A, BMF, NUMA1, NSD3, IFNAR1, DNAJC25-GNG10, MRPL4, L3HYPDH, PATL1, ATP5F1B, FIRRM,
MIF4GD, ARL16, LPCAT3, IGHMBP2, ANG, HIRIP3, DSG2, MAIP1, STAMBPL1, MIEN1, KIAA0319, ATP1A1, PIWIL1, CELF6, AHCTF1, RPS17, STEAP1, CLPP, RAB14, ATF7-NPFF, ZMYND8, SF3B4, RAB40C, HDAC1, TUBB8,
AIMP2, CEP43, SEPTIN9, ZNFX1, CCT8, MMS22L, FLYWCH2, QTRT1, ARL13B, PRPF40B, MTFR2, ATP6V1G2, TMEM259, CLIC4, HSDL2, NRM, PGAP2, ELL, PIP5K1B, PCGF1, TADA3, MCRS1, PPFIA3, ZNF764, SPPL2A,
CIMIP2C, AMN, MKNK1, IMMT, RPS19, TOMM40, ISCA1, NT5C3A, UTP15, ZNF770, DRC3, ALDH3A1, SLC25A26, OSBPL10, ZC3H7A, HMBOX1, TECR, C16orf46, DMKN, CYP26A1, NCOA2, SPIN4, C1orf50, RBM33, RIGI,
NOL6, SEM1, STK17A, CYP1B1, C17orf100, NUP93, CEP78, ZSWIM7, B3GAT3, B4GALT4, PNN, TRIM41, LRWD1, BCL2L15, PCBP4, ZFYVE27, XRCC6, TTC31, CCDC12, KBTBD4, IPO7, KNSTRN, ECSIT, WSB1, GINS1,
NECAB3, PSMA1, CRYL1, RPS27, PMEL, AZI2, IMPA2, KNTC1, RRP1, TEDC2, CCDC107, STK40, ADCK5, FADS2, ZKSCAN2, SUPV3L1, IGSF9, ZC3HAV1, ANAPC2, PRXL2B, AP2S1, EXOSC5, B3GALNT2, AKR1D1, FGFR4,
VSIG10, SHB, RAD23A, PHAF1, ETFDH, HSD17B2, TFAM, XKR9, YY1AP1, PIP4P1, SELENOM, CALM2, NUDT4B, THOC6, ERCC1, ATRIP, HSPA9, NPC2, SUV39H2, C9orf72, SRP72, SHQ1, COX15, UBXN8, COQ8A,
RGL1, CDK4, ATP5F1C, ST6GAL2, CALM3, ZC3HAV1L, RAD52, GAD1, HEATR3, UQCC1, SLC12A7, ALG10, OGFOD1, GALNT5, GARS1, CFAP410, FBXO16, YTHDC1, COPE, EIF6, ARHGEF38, NUF2, TMEM106A, NFU1, PDHX,
KMT5A, PIBF1, EGLN2, CCDC134, DEPDC1B, C6orf141, JSRP1, MANF, PLD6, MRPS17, SPRY4, SAMD4B, MYG1, ALKBH4, AGGF1, S100A11, TAF6, C14orf119, MPI, ALKBH2, CFAP73, RFESD, CEP63, DOCK9, SECISBP2L,
ZBTB49

Transcription factor: HOXA5 (homeobox A5)
